transcription factor TFIIH core complex (GO:0000439)
Mus musculus, miEAA, GO Annotations indirect mature

microRNAs (50):
- mmu-miR-10a-5p
- mmu-miR-10b-5p
- mmu-miR-1187
- mmu-miR-1192
- mmu-miR-1194
- mmu-miR-1198-5p
- mmu-miR-139-5p
- mmu-miR-155-5p
- mmu-miR-17-5p
- mmu-miR-186-5p
- mmu-miR-188-3p
- mmu-miR-212-5p
- mmu-miR-223-3p
- mmu-miR-290a-5p
- mmu-miR-292a-5p
- mmu-miR-298-5p
- mmu-miR-3057-3p
- mmu-miR-3064-5p
- mmu-miR-3082-5p
- mmu-miR-3085-3p
- mmu-miR-3103-3p
- mmu-miR-329-3p
- mmu-miR-338-3p
- mmu-miR-339-5p
- mmu-miR-362-3p
- mmu-miR-381-3p
- mmu-miR-466a-5p
- mmu-miR-466d-5p
- mmu-miR-466e-5p
- mmu-miR-466f-3p
- mmu-miR-466i-3p
- mmu-miR-466i-5p
- mmu-miR-466k
- mmu-miR-466l-5p
- mmu-miR-466p-5p
- mmu-miR-467f
- mmu-miR-495-3p
- mmu-miR-5101
- mmu-miR-511-3p
- mmu-miR-5110
- mmu-miR-5113
- mmu-miR-5135
- mmu-miR-539-3p
- mmu-miR-669b-5p
- mmu-miR-669f-3p
- mmu-miR-691
- mmu-miR-703
- mmu-miR-706
- mmu-miR-709
- mmu-miR-759
